# abnormal vertebral epiphyseal plate morphology

Organism: Mus musculus
Source: Mouse Genome Informatics, Mammalian Phenotype annotations of single-gene genotypes

any structural anomaly of the lateral cartilaginous centers of ossification; may be found on the lateral, upper, and/or lower surfaces of the vertebrae at different times during development

Genes whose perturbation gives this phenotype (8):
- Acp5 (acid phosphatase 5, tartrate resistant): Acp5<tm1Ahdm>/Acp5<tm1Ahdm> PMID:8898228
- Aktip (AKT interacting protein): Aktip<tm1a(EUCOMM)Hmgu>/Aktip<tm1a(EUCOMM)Hmgu> PMID:29635765
- Fgfr3 (fibroblast growth factor receptor 3): Fgfr3<tm1Led>/Fgfr3<tm1Led> PMID:8601314
- Lasp1 (LIM and SH3 protein 1): Lasp1<Tg(Col1a1-lacZ)1Ngma>/Lasp1<Tg(Col1a1-lacZ)1Ngma> PMID:19378260
- Nppc (natriuretic peptide type C): Nppc<tm1Yog>/Nppc<tm1Yog> PMID:11259675
- Npr3 (natriuretic peptide receptor 3): Npr3<stri>/Npr3<stri> PMID:10468599; Npr3<kylb>/Npr3<kylb> PMID:27959934
- Sfrp2 (secreted frizzled-related protein 2): Sfrp2<tm1Ktas>/Sfrp2<tm1Ktas> PMID:18729207
- Vangl2 (VANGL planar cell polarity 2): Vangl2<Lp>/Vangl2<Lp> PMID:13435227

Identifier: MP:0006394
Synonyms: abnormal vertebral epiphysial plate; abnormal vertebral growth plate
Parent terms: is a abnormal vertebrae development; is a abnormal epiphyseal plate morphology
